vab-7 (Homeobox protein vab-7) (part 4 of 4)
Caenorhabditis elegans, TF2DNA, genes with a predicted binding site upstream

Predicted targets, continued:
F32H2.8, F43E2.9, F44F4.3, mks-2, srsx-30, srh-47, ZK742.4, rho-1, sre-13, pmk-2, cex-2, metl-5, T09E11.12, C14E2.7, cct-2, B0303.16, crmb-1, Y37D8A.26, F38A6.4, best-17, rpoa-12, gpa-18, nkb-2, lys-1, snr-6,
R05H5.3, F16H6.7, srh-141, srh-132, oct-1, col-63, phat-3, F34H10.5, F53F8.3, ptr-18, nssp-23, srbc-58, nhr-152, clec-158, mdf-2, ZK632.12, sec-61.B, abu-7, F13H8.12, ZK262.19, msh-5, rpc-11, Y6E2A.7, K08B4.5, Y71F9AL.7,
W04C9.6, srbc-38, grl-11, osm-1, C29F4.3, F32D1.11, T27A8.5, cnt-2, srbc-65, drr-2, cutl-14, nhr-254, acs-6, nhr-51, C14B1.3, srt-68, AH9.4, srbc-34, mek-1, F16B12.6, srw-56, tppp-1, F45E6.1, T21G5.2, cup-5,
rps-4, C43F9.11, T10C6.6, F14D7.12, egl-27, skat-1, F20B6.9, srh-59, CD4.8, clec-129, F29F11.20, ZC247.2, tag-272, F59A2.2, phf-10, clec-15, srh-83, T26H8.5, ZK697.1, pms-2, T04C12.1, snf-11, Y47G6A.3, F09G8.10, F17E5.2,
cif-1, ZK550.6, mks-6, cyp-13A5, C31A11.13, C50D2.1, C41D11.4, lgc-8, clp-1, Y37D8A.25, ZK228.3, ect-2, C14C6.3, B0041.8, kin-5, T01C4.8, gyg-2, pxn-2, C14B1.2, spe-57, Y34D9A.3, tbx-41, Y40C7B.4, snap-1, Y62H9A.8,
ZK1240.4, F56C11.5, K05F6.10, C40H1.9, Y92H12BR.4, msp-78, M151.2, F23F12.13, mltn-9, dph-3, simr-1, F39E9.6, pssy-2, C05C12.4, ceh-36, arch-1, srh-171, npl-4.2, T05C12.15, tmem-218, prmt-6, srg-31, hog-1, C06A12.3, ttr-50,
F55A4.4, C08D8.1, kin-9, Y32G9A.11, clec-101, srw-69, mpz-6, marc-3, srh-239, memo-1, cpn-2, sdz-23, szy-2, B0454.5, F57G4.1, K08E3.2, spig-9, fat-1, srbc-42, E02H9.6, Y73B6BL.12, C27D6.11, fbxa-183, kvs-2, csp-2,
Y105C5B.11, R04A9.9, gtnt-39, txt-5, nkb-1, Y51H4A.25, srt-56, Y116A8C.20, K04C1.5, M199.2, mrps-5, osg-1, F37A4.4, B0205.9, mtq-2, spe-12, pifk-1B, oac-48, ZK836.3, R02E4.3, C30G12.2, marb-1, vps-54, C47A4.1, nhr-5,
lin-17, lim-7, F18H3.1, srlf-17, ess-2, hil-3, hlh-3, R07B1.9, Y92H12A.2, F58A4.2, C46F11.6, clec-11, ech-1.1, suox-1, F54C9.3, tmem-39, Y54E5A.2, egl-9, daf-14, Y95D11A.1, nhr-228, fbxb-1, idpb-4, T28B8.3, F46C8.1,
C18A3.3, R10D12.7, ttr-48, nlp-60, F54E2.5, W04D2.4, C06C6.1, col-75, C50F4.10, acr-6, tag-307, srd-16, nspa-5, pgp-14, txt-4, B0238.15, nlp-10, best-25, T08G5.15, pash-1, nas-32, acer-1, C31B8.2, Y54G11A.17, gpx-6,
fbxb-20, F42H10.2, ZK896.5, ZK1067.3, clec-3, F16G10.15, C46H3.1, srh-265, scl-1, Y102E9.3, F58E6.6, F55F8.2, ifta-2, rabr-2, C33G3.5, T11B7.2, C02E7.7, K08D8.7, F15G9.6, elo-9, 2L52.1, emb-4, spig-1, F39F10.3, ins-22,
srh-27, Y44A6B.3, ctl-1, F09B9.5, tor-1, Y39A1A.22, F58H1.7, W06G6.20, srh-92, slr-2, nhr-2, T05A7.1, droe-8, unc-96, irld-46, Y51A2A.12, luc-7L, slc-17.8, egl-23, irld-61, H29C22.1, K12C11.1, Y54G2A.26, ZK970.8, C27B7.7,
R53.5, C47E8.9, Y48G8AL.13, tbce-1, lmp-2, F56D2.5, lys-9, C08B6.6, F46F11.7, F52C6.13, srw-91, hach-1, F23H11.2, C36H8.1, T14G12.6, gly-19, F55E10.2, cest-5.1, nhr-99, Y52E8A.2, spe-40, H03G16.5, srh-278, Y46H3C.7, C08B6.11,
glb-28, ins-33, Y71H2B.8, ZK218.8, F37A8.1, Y4C6A.4, K07A1.1, cpb-3, str-136, cnc-3, sas-7, best-21, lgc-26, pqn-20, blmp-1, talp-3, lgc-7, ugt-63, his-45, F48G7.8, cyn-4, clec-5, F10D11.2, grl-29, ctns-1,
znfx-1, irld-44, W06A11.4, Y51H4A.2, C10B5.3, F20D12.7, rnp-3, W10G6.1, F59E11.5, irld-27, fbxa-31, eif-3.H, srh-172, F11G11.4, cec-2, C16C8.5, C41A3.2, col-64, pkhm-2, fbxb-16, cutl-29, math-22, skpo-2, ugt-2, fnci-1,
rfth-1, nuaf-3, F47B7.5, sre-40, stc-1, let-49, ZC132.8, dpy-2, F36H12.3, hda-6, kvs-5, T26E4.2, mog-3, hsp-90, ceh-91, D1005.5, warf-1, ddx-10, K04A8.3, F53H8.3, C33E10.8, C56C10.7, ntr-1, amx-1, K08D8.12,
F40H3.6, C14A6.12, ugt-13, soc-1, mdt-9, jac-1, smrn-1, ZK1248.15, T01D1.7, T24D1.2, B0273.115, ZK154.4, scav-2, unc-57, ceh-9, C16C8.19, K07F5.8, sdz-10, Y113G7B.28, srtx-1, ZK380.5, K07E3.9, dmsr-11, srx-110, oef-1,
sri-78, sut-2, seld-1, C30A5.16, gst-9, bath-37, C16C4.17, fmo-1, Y82E9BL.12, T25B9.4, srh-277, F54D8.6, T20G5.9, rbm-25, ptr-2, pals-36, csk-1, enpp-1, W04A4.3, clec-60, tac-1, selt-1.2, str-209, Y41D4A.6, T05B4.4,
par-6, F54H5.2, F41B5.1, F27C8.2, spe-48, ZK809.5, F46F2.4, drd-10, F28B1.3, B0524.2, mdmh-35, ZK262.20, str-166, sra-11, lin-41, cir-1, ZC190.7, tub-2, gld-1, nrd-1, fbxb-93, C30F12.5, srab-8, T10B11.8, fbxc-17,
F46A8.6, W07G4.1, F54B11.11, Y54E2A.10, ins-28, fasn-1, Y48G10A.1, msrp-3, nduc-2, asp-14, C45G9.12, K01A12.4, lin-15B, C15C6.3, bath-21, dao-5, smz-2, F31E8.5, Y40B10A.4, vps-50, F20G2.5, T26F2.1, C18A3.11, ins-12, cest-4,
C03H12.1, H04M03.3, ilcr-2, str-143, mboa-1, T04B8.1, atg-5, srw-95, hlh-32, let-2, F59F5.5, Y53F4B.43, C25H3.15, rbm-26, fkh-9, M88.4, xrn-2, nmur-1, bbs-8, srz-6, fbxc-45, C27F2.9, R10D12.8, srd-44, nssp-86,
Y53G8AR.8, F09C12.8, nuaf-6, srh-5, T26C11.2, clec-41, nhr-138, C45B11.5, E01G6.2, Y50D7A.13, sue-1, ZK757.2, T14B1.1, D1053.4, cuc-1, pqn-27, C35B1.4, sqv-8, fndc-1, Y47G6A.21, Y57G11C.499, R11D1.7, spex-3, grd-16, mcrs-1,
Y48G10A.6, cpg-7, F57B9.8, C15C8.7, F11A5.9, lys-7, F46F5.11, mak-2, sucg-1, thoc-2, mec-6, D2045.7, ZK1058.9, tbg-1, T23G7.3, dhs-13, K04A8.2, M28.4, R10D12.1, npl-4.1, srh-212, C54G4.4, cht-5, sri-4, F54D10.7,
slc-17.4, fip-6, M01B2.8, Y69A2AR.22, dhs-25, H17B01.2, Y57G11C.21, W04H10.2, nbet-1, spig-15, F56D6.14, fln-1, F26A3.1, F08G12.11, Y43F8B.23, Y66D12A.30, F15E6.4, nspa-9, T05A7.6, nhr-26, Y73B3A.18, T26A8.3, fbxb-14, plc-1, F54F7.8,
T26E4.4, hpx-2, 21ur-14652, Y38E10A.20, lgc-21, Y43D4A.3, Y71G12B.7, Y66D12A.24, Y41E3.19, vps-16, srw-55, irg-4, lcmt-1, F43C11.5, Y53G8AR.9, C05D12.5, fbxb-13, srbc-81, prp-40, F49H12.3, spin-4, EGAP2.2, cogc-8, ugt-3, mrps-27,
plag-15, C14A6.13, rer-1, rha-1, hpd-1, mrpl-47, C16D9.5, Y44A6D.3, F43G9.4, rmh-1, srh-21, R10E12.2, nte-1, T09A5.15, grl-21, srw-76, cyp-33C11, fil-2, DH11.5, sms-3, F49H6.12, cpf-1, F56A11.7, Y47H9C.1, srg-19,
unc-122, F45F2.9, T03F1.11, D1086.19, wrt-5, W03D8.1, Y57A10A.31, col-80, C54F6.3, F40G9.17, F45G2.8, Y43F8B.20, Y79H2A.2, Y38H6A.3, dock-11, rack-1, C55B7.11, F17E9.2, clec-77, ain-1, K10G4.5, C53D6.6, K11E8.7, C26D10.6, acs-20,
daf-38, Y46B2A.3, clec-188, F25E5.2, F43E2.11, Y53F4B.18, coel-1, pig-1, inx-20, B0464.9, C09G1.2, C50B6.7, ZK1055.3, sol-1, srw-16, C09E7.6, Y38E10A.22, cdc-73, drn-1, ZK637.12, srd-51, srh-201, Y116F11B.2, gsp-4, rhr-2,
C38C3.8, C04E6.5, B0280.17, clc-23, C05B5.2, mrpl-21, bre-3, K10H10.7, C50E3.2, C18A3.10, pqe-1, C49C3.11, acly-1, atg-9, serr-1, F21H12.3, F22E5.6, F59E12.9, C47A4.3, C09G9.3, gkow-1, F10A3.4, W08F4.7, ZK678.3, srf-3,
txdc-15, fbxa-57, phf-31, F57A8.10, Y62H9A.1, C49A9.1, gst-6, svh-11, Y52B11A.10, ints-9, C13F10.7, phyh-1, tost-1, msp-49, Y56A3A.22, ldp-1, shc-1, sra-3, F58D12.5, piit-1, C10A4.1, fipr-17, C25F9.2, set-14, Y47D7A.15,
F43C11.7, lron-12, C46H3.3, ugt-1, ZC487.2, E01G4.3, ZK783.3, 21ur-15405, srh-119, ubh-1, srbc-32, Y39B6A.37, C34E11.4, cysl-4, cdt-2, F56B3.11, F29B9.7, spp-4, Y19D10B.1, btb-17, nas-21, rpl-37A, dot-1.5, str-264, snpn-1,
F59C6.12, str-207, lsm-1, srt-64, rtfo-1, mup-2, hasp-1, ttr-21, lias-1, col-20, phkg-1, EEED8.12, sre-34, srh-148, twk-7, ZK185.2, lro-1, B0393.7, Y47D7A.9, lgc-52, let-99, F23H11.7, frm-4, srv-13, bath-9,
ZK512.1, str-161, let-716, fat-7, srt-45, M03B6.1, T08H4.2, tba-1, fbxc-52, Y105E8B.7, ZK637.15, C04F12.7, nhr-157, mrp-2, rab-10, osta-2, srx-136, F23A7.5, T18D3.1, hphd-1, srv-32, C37E2.3, egl-45, sre-51, lin-54,
F41G3.3, T08G5.1, clec-13, F11D11.4, C16A3.6, cyp-31A3, egg-4, cest-6, EGAP2.1, T24A6.17, W03C9.6, fbxb-78, F35D2.1, clec-64, irld-38, Y38H6C.9, B0019.2, fbxa-9, C16C10.8, mca-1, ZK265.7, abt-6, ubxn-1, irld-65, F27C1.1,
mrps-14, ile-2, cyp-33D1, col-158, str-220, F49D11.2, Y51A2A.16, pept-3, C17C3.24, brf-1, F10A3.11, F38A6.5, cpg-2, lipl-5, ZC449.2, F18E3.12, pyt-1, C01G8.1, cdk-4, col-110, mei-1, Y47H10A.4, F46B3.15, str-102, F19B10.5,
C39F7.1, srd-58, skpo-1, cee-1, frm-2, nish-1, str-250, arrd-1, grl-18, lgc-28, msp-79, C09B9.85, wrt-4, tsct-2, hut-1, Y53C12A.10, srv-30, srt-23, dsh-2, shc-3, gcy-11, F08H9.2, gtnt-29, abu-14, ced-9,
prkl-1, F49A5.10, wht-5, eif-3.D, F33H2.2, col-87, col-131, VZK822L.2, svh-1, K09H11.4, C14C10.2, srw-26, psa-3, F46G11.4, D1022.5, eif-2Bepsilon, sth-1, plk-1, ret-1, F22E5.2, sop-3, pigo-1, flp-22, nasp-1, srg-11,
Y39A1A.27, srx-90, nhr-8, pps-1, nhr-11, fbxc-33, nlp-31, ivph-3, M04C3.2, lipl-1, str-206, lido-1, snfc-5, R11E3.2, nlp-8, aos-1, hse-5, exc-12, pals-30, F38E9.1, ints-11, F54D1.1, Y79H2A.12, C54D10.9, srg-30,
cfim-2, F16B12.7, col-33, F41H10.5, K02G10.15, mam-6, ccdc-12, cec-10, Y54G2A.57, F08F3.8, srh-183, D2092.10, swt-1, T20D3.6, C15H9.11, F14D7.1, pigb-1, K09E3.7, gut-2, Y45F10C.1, lips-5, gtnt-40, ttx-1, efn-3, tiam-1,
let-754, srh-133, atm-1, srh-174, let-268, nep-23, F47G6.3, R01H2.4, K01D12.5, srh-295, K11D12.12, msrp-4, F10E7.9, smrc-1, Y22D7AL.6, F40H6.6, F38B2.3, C07H6.2, srsx-13, cdc-48.3, H04D03.4, orc-2, spp-20, C13B4.1, phf-5,
F29D10.2, pbo-1, vms-1, sago-1, F40A3.1, F26A1.3, B0207.6, fzo-1, fbxa-197, srm-6, C34B4.4, cka-2, gsp-2, pitp-1, clh-2, F23A7.1, F37C4.6, ttr-4, fbf-2, osp-1, ptr-16, hrg-6, ZC196.1, pitr-3, srz-12,
F46F11.11, srh-281, idpp-8, srx-46, srrt-1, col-159, T09B4.8, F12E12.1, dhsl-4, emc-2, T24D5.3, T19D12.9, sri-47, D2021.4, pitr-5, F28B4.1, srh-264, argk-1, srg-26, F56H6.9, clec-12, srh-181, nlp-58, lips-7, grl-16,
srh-208, str-90, micu-3, mob-3, F07B7.13, hot-9, wshc-2, fbxc-4, F15A8.1, Y116A8A.4, dnj-19, C06E4.4, piga-1, sra-8, tbc-16, T27E4.5, T28F4.1, E01G4.6, F09E5.12, cah-1, srd-29, ptr-9, klp-6, erfa-1, F52H2.15,
str-4, vwa-8, T05E7.1, H20J04.4, T24E12.10, selt-1.1, C04F12.16, wht-1, F56C3.8, Y75B7B.1, T10B10.9, srw-57, cul-5, W09G12.9, trx-2, adm-4, prde-1, ZC443.1, Y106G6G.2, srv-12, spi-1, T12A7.9, rpl-17, ZK643.7, srh-261,
Y41D4A.7, nhr-286, pas-3, nhr-215, lbp-8, swan-2, dnj-10, gei-17, Y50D4B.4, spsb-2, fbxa-100, R106.1, F15H10.8, srb-7, K03D3.2, znf-593, str-15, srw-143, F23D12.1, C30A5.10, rpsa-1, ugt-47, F18G5.1, hgap-2, B0207.1,
F32A7.8, dmsr-10, C47E12.2, irld-28, rrc-1, fbxb-63, dhhc-4, prmt-7, F16D3.6, K06B4.15, Y71G12A.4, nlp-23, C06G4.4, C08B6.2, acc-2, C14B1.7, scc-3, srx-97, F48E8.8, C16B8.4, abf-5, C29A12.1, F20B6.1, pigt-1, slc-25A26,
21ur-14670, spp-9, srh-87, srh-4, flor-1, nep-12, tbc-20, sri-13, spe-21, msh-2, M03A1.8, F20G2.6, M04B2.7, C08E8.3, T06E6.1, tkr-3, F09E10.6, col-167, col-71, F39H12.1, grl-30, K10B3.1, noca-2, ptr-24, his-55,
apl-1, F47B10.8, mekk-3, F55E10.1, C27D9.1, nas-25, F52G3.4, R13H4.7, ins-20, 21ur-11429, npp-8, srg-39, K08C7.7, abu-11, col-108, acs-10, Y45G5AM.5, acdh-8, clec-97, unc-41, K07F5.12, mtig-1, dpy-27, C16A11.5, melo-1,
lin-18, srw-32, W05H9.4, T10B11.5, sams-3, T23B3.5, F26A1.7, col-105, Y62E10A.6, coq-6, msp-56, gpx-8, C14A11.9, T01D1.3, F46F3.3, oac-20, zig-8, spch-2, pid-4, frpr-1, C50E3.7, C04G2.10, hpo-19, gsr-1, chil-28,
srh-287, W03G1.2, Y110A2AL.1, ugt-10, E03H4.3, ztf-3, R07A4.4, stl-1, T20D4.8, mif-4, tbc-1, rig-1, abu-13, pik-1, T10G3.1, nfya-2, acs-12, fipr-25, F46B3.14, srw-68, mdt-28, K11H3.5, zig-6, F38E1.6, unc-7,
F45H10.5, hsp-16.21, mif-3, srw-66, cnk-1, famk-1, F17C11.11, mrps-28, ric-8, ZK896.1, T22B2.5, cln-3.2, F11A6.15, F25E5.1, edc-4, rgs-5, clec-18, C39B10.4, R08A2.1, gphr-2, srv-19, ZK154.5, C42D8.9, lec-8, cec-5,
xtr-2, lido-18, W08G11.1, W06A7.4, citk-2, rbmx-2, syx-3, spp-18, ZC328.5, pgp-4, F53A2.3, rom-4, srd-54, F35A5.2, fbxa-95, F34H10.1, F52E10.3, gip-1, pgap-1, thn-3, math-6, F13A2.10, cyn-15, C50E3.11, nas-36,
F02A9.1, T04A8.8, sra-4, emr-1, F13H8.1, ugt-19, F35E8.2, cyc-2.1, srh-235, F20D6.8, srt-29, micu-1, F38A1.13, magu-3, srbc-25, irld-51, tpst-2, met-2, C17H11.1, fbxa-170, anoh-2, ssr-2, msd-4, fbxa-11, ugt-16,
C16A3.5, rpl-13, taf-11.2, srx-105, F28H1.4, Y71G12B.27, arrd-22, cyp-33C8, W02D9.9, F21C10.10, F14F9.3, T04A11.4, asp-9, ZC308.4, nhr-186, T28C6.5, str-233, F19C6.5, vha-4, mpk-2, zfh-2, Y73B6BL.31, rgba-1, acox-1.6, C01H6.8,
nssp-62, W02H5.5, F38B2.6, pigq-1, acr-10, ctg-1, sru-37, nlp-43, F56C11.3, srsx-19, H20J04.9, R13D11.11, art-1, F09E5.11, dhfr-1, str-119, M02H5.8, K09C4.6, glp-1, srh-2, eat-6, F28A10.10, chk-2, rga-9, srh-304,
prp-39, nhr-216, ugt-53, Y57G11C.33, Y42H9AR.1, rnp-9, npr-11, ent-3, ran-4, ubc-22, F07G6.9, Y48G1C.13, K10B3.5, T09B9.1, pho-5, R03H10.6, T22D1.2, W04C9.2, sqv-6, rcs-1, gtnt-23, pyp-1, C14H10.2, K08F9.1, srlf-6,
exoc-7, srx-8, C24H12.11, trcs-2, ugt-27, vha-10, C25E10.16, ZK546.7, trxr-2, Y71F9AL.6, txt-11, cut-3, F07G11.7, Y73B6A.6, irld-62, C30G7.4, F32D8.2, gcy-14, nhr-68, tsp-10, T22D1.8, otpl-5, smgl-2, enu-3.6, F47D12.3,
spe-38, abl-1, Y52E8A.6, sodh-2, C54G7.1, dis-3, srsx-11, F13A2.9, clec-123, egrh-1, pek-1, fbxa-168, T08D2.2, nhr-91, Y51H4A.16, F57C2.4, haf-6, pes-1, ZK380.4, srh-215, glna-1, K07E3.1, F28H7.3, Y105E8A.28, ptr-19,
C15B12.2, C05C10.2, Y57G11C.43, npr-8, F44E7.9, C53D6.11, C15H9.4, Y77E11A.16, srd-3, F33H12.1, C25F6.6, uda-1, srh-49, C34F6.5, cdl-1, fbxa-125, F29B9.11, rbm-12, ZK507.3, Y66D12A.10, nhr-47, C31E10.1, ser-2, K12D12.5, F25B5.6,
ZK858.5, nssp-17, fbxa-179, F07C3.3, math-25, F28B3.6, F42A9.7, F10G7.6, btbz-2, pap-2, dat-1, nhr-192, che-7, dbd-5, C09E7.5, gpa-1, C14C6.5, T13C5.9, C16C8.20, Y47D3A.13, T22B3.3, pezo-1, H31B20.1, C05B5.5, pkc-3,
sru-44, Y50D4C.2, C54C6.7, C10C6.13, blos-9, tpst-1, nhr-54, Y54F10BM.3, nstp-4, K02C4.2, abhd-3.1, Y35H6.3, twk-43, F49E11.8, rgs-9, strm-1, F14B6.3, mdt-4, Y73E7A.3, ahr-1, fbxb-75, C03E10.1, cnnm-3, srw-102, nlp-32,
mpz-5, pnc-1, str-146, F28C10.4, F35H12.6, lys-4, ztf-25, T27A1.3, mxl-1, asm-1, F10C1.1, T13G4.7, fan-1, Y17D7C.1, M70.1, Y51H7BR.4, srh-211, delm-2, str-18, F10E9.2, K02E7.6, W06G6.21, vha-7, pdf-2, cdd-1,
nspf-1, T23D5.3, ifa-4, Y69A2AR.16, F49H6.15, dyc-1, sdf-9, C03B1.3, H43E16.1, F29B9.12, pxn-1, egl-47, stdh-3, F21G4.1, C24B5.4, T23G5.2, str-88, snpc-1.3, nhr-18, srh-125, bca-1, atln-2, T22F3.7, K09B11.4, samt-1,
C01A2.2, F09C8.1, srx-96, moc-5, asp-13, F35G12.7, R02F11.3, nhr-260, F27B3.7, R11.3, W09C2.7, T02E1.2, F20C5.6, F41C3.8, kin-14, C05D12.2, col-90, pqn-73, inx-11, srv-10, npp-21, E04F6.10, magi-1, hrde-1, rde-2,
mec-14, C27D8.3, C24H10.2, ceh-58, F10G2.4, nrf-6, srh-45, gpb-1, nspb-4, F46B3.8, lin-59, frpr-6, E03H12.7, slcr-46.1, srb-8, swm-1, K02D10.8, rpl-27A, C16D2.1, fbxa-103, clc-19, T05H10.4, nars-1, hil-1, fbxl-2,
aff-1, srt-49, grl-27, mpst-6, gtnt-18, lin-10, ipla-7, tag-97, H20E11.2, Y38C1AB.3, rmh-2, F37A8.5, cest-3, sor-3, Y54G2A.44, D1086.3, hmgr-1, C32D5.4, C53B7.3, F26F4.2, T07H6.4, ykt-6, C42C1.12, Y75B8A.39, C25A1.15,
hal-2, scpl-4, pes-23, nhr-139, Y37E11AL.9, mars-1, Y54G2A.21, dac-1, ttr-16, T26E4.7, mom-5, F25H9.7, srh-240, Y41C4A.8, rig-6, set-23, nmy-2, fzr-1, col-148, F07B10.7, fbxa-199, comt-4, aap-1, pqn-72, F13E9.13,
Y26D4A.3, msp-74, C36B1.9, F55A12.5, C44B7.11, C18B2.4, Y47H9A.1, H20J04.7, F22E12.3, nhr-87, str-130, F46B6.2, K12H6.8, fmo-3, famh-161, icap-1, F53B6.13, smo-1, dod-24, F40C5.1, gst-23, sre-21, exoc-8, Y55B1BR.5, gpap-1,
clec-173, hbl-1, D2023.6, M04F3.4, T10C6.10, F32D8.5, T22C8.1, sma-1, CD4.5, spp-24, skr-8, Y64G10A.1, ZK105.3, clec-134, T28D9.4, ostb-1, K04G2.7, col-39, T26H5.9, F32H5.1, coa-5, cua-1, nspg-11, R01E6.7, ubxn-6,
T02H6.4, nssp-81, sesn-1, fkh-3, F28E10.5, cam-1, F44G4.3, spr-2, C48D5.3, C50B8.5, Y75B7B.2, col-3, F54D12.9, pgp-11, mei-2, pho-6, tmed-3, K05G3.2, gtnt-37, vps-32.2, R05G6.5, F35C11.4, sul-2, srt-62, ufbp-1,
srh-22, dnj-18, rpl-36, ttbk-8.1, F40C5.2, F56D6.12, mcm-7, atz-1, nhr-183, clec-204, best-2, snpc-4, Y45G12C.11, esyt-2, C13A2.2, F35D11.4, H10E21.5, pas-1, ajm-1, Y116A8C.37, pfd-3, K01B6.3, rsks-1, Y110A7A.9, mltn-2,
F08A8.8, ZK994.6, clec-144, K02E11.3, F59B2.15, R04B5.1, mig-39, exos-8, sri-70, hhat-2, B0507.5, srv-3, T05C1.3, C55A6.11, ztf-1, cdr-2, rpn-5, ndub-2, ugt-33, cdc-26, F40G12.10, M28.10, snf-10, C14E2.1, F36G9.13,
F14D2.15, Y52E8A.1, C01G6.4, clec-218, sde-2, Y65B4A.4, ZK546.2, vps-72, zip-1, bath-47, F46B6.13, nhr-195, maco-1, grp-1, chtb-2, nhr-177, ZK1055.4, F56F4.8, zyg-1, C30F8.3, Y71F9AR.4, pdcd-2, M03E7.2, C35D6.4, ZK105.6,
aly-3, F41E6.12, gcy-2, F47B8.14, T23D8.3, K07E3.2, tif-1A, dylt-3, F28H6.8, C44H9.7, T23F4.1, C45G9.11, F19F10.11, B0001.2, Y9C9A.16, C33A12.3, F58F6.3, mrpl-37, phat-8, zipt-9, srd-38, F40G9.7, cyn-8, ints-8, F36H12.10,
lin-38, C44B11.6, Y46G5A.7, hil-4, ZK643.6, tut-1, dmsr-6, srw-141, sre-22, gpd-2, F32G8.2, F41C3.6, rga-6, Y23B4A.1, abf-4, K02F3.12, imb-2, gly-18, B0302.4, srh-193, Y23H5B.2, clec-225, F14H3.9, F53E10.6, F17C11.12,
wdr-4, T04F8.7, prx-13, srm-1, igeg-2, F07F6.8, trap-1, nadk-2, R09E10.8, Y45F10A.7, cyn-6, str-173, C33D3.4, C52B11.5, clec-184, adbp-1, C54D10.13, lgc-22, F14D7.2, ZK1307.4, W04G3.5, cpna-1, dhc-1, ZK1307.1, sri-45,
srsy-1, acs-15, F58D12.1, B0563.9, F17B5.8, php-3, tfbm-1, pmp-5, H10D18.6, grl-19, K10D11.6, gly-12, irld-32, pqn-65, mans-3, sra-23, rike-1, C05D11.1, srw-122, elt-4, ceh-28, sra-36, clec-36, spig-5, lpr-7,
Y41G9A.10, srt-32, Y73C8B.5, ZK616.1, tag-124, spp-31, ccar-1, tcl-2, C35E7.7, W08F4.1, gop-1, col-176, F35A5.1, 21ur-10032, snrp-27, R02D3.8, 21ur-15319, str-205, W04A8.3, skn-1, eor-2, unc-84, fbxb-70, enu-3.5, C52G5.2,
F15G9.3, oac-42, pelo-1, F32D8.14, nhr-59, akt-2, F15D3.5, sru-40, btb-3, F10G7.10, H06H21.36, sdz-13, idh-1, str-244, dyf-5, srsx-1, nep-3, ubc-14, pssy-1, wrt-9, nssp-3, W03A5.4, F11C7.2, C04B4.1, F17E9.5,
fbxb-35, srz-43, T23F2.4, ham-3, ZC196.8, Y7A5A.9, sec-31, Y65A5A.24, F45G2.7, T26A8.4, hrg-10, Y59H11AM.1, DY3.8, bgnt-1.2, lin-49, Y53G8B.1, bub-3, srg-33, B0365.9, erh-2, Y7A9A.1, R10H1.1, F39H2.3, clec-6, prx-1,
pat-4, T06E6.15, uaf-1, bli-1, cpsf-2, C29E4.15, F45D11.14, vha-19, hbs-1, F44D12.6, aps-3, T02G6.2, C09F5.3, sri-26, T19H12.6, Y50D4B.1, F22G12.3, sru-7, T24H7.2, sfxn-1.5, pnk-4, gbf-1, Y102F5A.1, C28G1.10, clec-202,
ZK1290.15, srt-67, K02E10.5, F55A11.7, F55G7.4, srw-14, C09D4.4, B0207.9, D2096.5, csp-1, F43C9.2, klp-15, srh-213, ekl-6, R10F2.6, nhr-255, R186.8, prx-11, F21C10.13, Y60A3A.8, C06E2.1, 21ur-12337, twk-44, Y18D10A.2, C06B8.7,
vps-11, idpc-2, srh-270, T27E7.1, arr-1, szy-4, C17D12.9, F31A3.5, F38B6.2, K03A11.1, sra-17, F17A2.13, prmt-1, lrpr-1, nhr-149, F18E9.4, ZK1067.4, R09E10.5, pigs-1, chil-19, gcn-2, M01G12.14, cct-4, gck-1, Y38H8A.4,
arle-14, Y81B9A.4, pqn-79, ttr-33, rde-8, F37C12.18, ZK1055.5, moma-1, F44F4.10, acl-11, F09C8.2, dhs-19, C44C10.5, ahcy-1, kdin-1, sri-19, K02A2.5, ZK673.4, T21C9.11, C49D10.7, cest-32, swsn-2.2, srw-132, F58H7.1, his-74,
T06C12.14, H05L14.2, sma-5, Y51H7C.7, sre-4, T28B4.2, ncx-2, cox-18, rars-2, pef-1, F08F8.9, F49C5.3, atic-1, C53D6.7, Y110A2AM.4, F27B3.5, lgc-44, svct-1, Y38E10A.17, snb-5, C44H9.6, F46H5.4, wshc-5, W01B6.5, F14F8.14,
flp-19, C01G5.4, rsp-6, idpc-7, Y42H9B.3, sra-13, M01E5.4, vav-1, npr-6, oma-2, C04C3.6, ubxn-5, bet-2, clic-1, cest-2.1, C46H11.2, R166.2, nssp-60, F27D9.12, idpp-3, aipr-1, gtnt-53, Y54G11A.7, exp-2, cyp-34A10,
str-180, F23H12.7, trpp-3, inx-12, srd-1, str-44, qns-1, str-169, hmit-1.1, T22B2.1, mob-1, Y72A10A.1, Y116F11B.6, K04A8.1, rpms-1, C31H2.4, sdz-33, clec-191, pph-4.2, C07B5.2, pole-3, ptr-15, mrps-17, T23F11.4, nhr-161,
rpl-4, Y43F8C.9, srv-7, C36B7.5, cri-3, W02F12.8, F35H10.5, mif-2, F33D4.6, C14E2.6, T16A9.5, chil-2, F19G12.4, ZC449.5, elpc-4, clec-257, R10E4.7, K09C8.9, D1007.4, srt-36, vab-1, pbs-4, T14B4.1, ugt-31, ears-1,
str-149, C34C12.6, C01G10.7, pad-1, T06A10.2, Y43F8B.25, plrg-1, btb-2, C54D2.6, F23A7.8, F59B10.5, srw-20, glct-2, F10D7.3, F22B3.10, W05H12.4, lhpp-1, nhr-124, srd-15, T11F9.1, rog-1, Y54E5A.8, Y104H12D.2, ceh-10, T24D1.3,
sph-1, C33E10.6, chil-15, his-73, srx-24, gtnt-16, F48G7.5, jmjd-5, rbm-39, rmif-2, Y19D10A.17, nhr-188, herc-1, VY35H6BL.1, K04F10.7, C09G5.13, sir-2.3, srh-271, fbxb-61, ZK507.1, F59B1.2, F36D1.6, oac-45, trpp-4, gst-5,
F47G9.6, C14A4.13, col-152, srbc-11, fbxb-115, F40G9.18, F52H2.5, srd-68, H03E18.1, msrp-1, test-1, Y41D4B.1, C09E8.1, mex-6, Y116A8C.3, T10G3.4, srz-32, cid-1, hrg-3, etfr-1, pptr-2, ZK1320.2, F38B7.3, D1022.4, F10E9.1,
K08F11.1, C31H5.4, F16G10.11, W07G4.8, rabx-5, sptl-2, ogt-1, lhfp-4, W04E12.4, chil-14, C06C6.7, nhr-269, C03B1.10, glb-31, mlt-8, C10C6.3, igcm-1, nspg-14, F09C6.3, rga-5, sre-6, haf-3, rpb-9, inx-5, srj-33,
pgl-2, daf-11, zif-1, C04H4.1, ccz-1, C04G6.11, srx-42, R04B5.6, skr-6, F54F12.1, C03H5.7, K04G11.3, tat-6, Y106G6D.2, F59A6.4, B0432.8, gtnt-35, R11H6.2, ace-3, spds-1, ZC449.8, irld-17, srh-80, dpy-19, C24A8.5,
W10C6.2, col-141, ador-1, che-1, mstr-1, Y52B11A.12, semo-1, timp-1, C09H5.7, ucr-2.2, F09F9.3, C04B4.5, F11D5.7, fip-2, utp-20, K07F5.15, basl-1, clec-183, F56H11.2, skr-5, grl-28, hpa-2, smg-5, msp-53, C28D4.5,
spd-2, F52D2.12, scrm-8, C09B9.2, K05B2.4, rilp-1, fbxa-211, K10H10.5, R13A1.3, str-153, F09C11.1, fubl-4, nhr-129, vps-20, K11H12.5, K02D10.1, F46C5.7, nhx-1, noah-1, Y73F8A.15, R11H6.4, C40H1.7, zmp-1, ZC513.2, djr-1.2,
gana-1, ZK154.6, F21H12.2, skr-9, ref-2, M01B2.12, ncx-7, mfsd-8.3, melo-2, npr-38, C18E3.1, aars-1, glb-17, K02D3.1, K10D11.2, dct-18, let-611, sra-21, hpo-18, K08E7.8
